# priapism

Organism: Caenorhabditis elegans
Source: Alliance of Genome Resources disease annotations
Evidence codes: IEA electronic annotation

A peripheral vascular disease characterized by blood trapped in the penis that is unable to drain.

Associated genes (1):
- ced-9 (Apoptosis regulator ced-9): marker via orthology, IEA based on Bcl2 (Rno)

Identifier: DOID:9286
Synonyms: mentulagra; priapisms
Parent terms: is a penile disease; is a peripheral vascular disease
